Structure: Cppppap
Species: Caenorhabditis elegans
Database: WormBase anatomy annotations
Description: Embryonic cell of pedigree Cppppap.
Identifier: WBbt:0006555
Parent terms: is a body wall muscle cell from C lineage; is a embryonic cell; is a DMR muscle

Genes expressed here (3):
- hcp-3 (Histone H3-like centromeric protein hcp-3): uncertain, WBPaper00005281
- hlh-1 (Myoblast determination protein 1 homolog): WBPaper00001358; WBPaper00002044
- pha-1 (F-box domain-containing protein;FTH domain-containing protein): WBPaper00002047
